Celiac Disease
Homo sapiens, Enrichr library Elsevier Pathway Collection

Set type: genes taking part in a curated pathway
Resource: http://www.transgene.ru/disease-pathways/

Genes (52):
REL CTLA4 IKBKE TLR3 TIRAP CD3E IL15 SOS1 CD3D CD40 MAP2K1 TLR4 TRAF6 MAPK14 RAF1 CD247 CD3G NFKB2 CD86 LAT CXCR3 MAPK1 RELB NFKBIA TGM2
FCER1G TICAM1 PTPN6 TLR2 LEP TRA IKBKB IRAK4 MAP2K2 RELA CD74 TFRC GRAP2 IRAK1 IFNG ZAP70 IL4 IL21 NFKB1 TRB GRB2 MAP3K7 LEPR MYD88 CD4
HP FN1
